Behcet's disease
Rattus norvegicus, Rat Genome Database disease ontology annotations

An autoimmune disease that is characterized by mucocutaneous manifestations, including recurrent oral and genital ulcerations, ocular manifestations, especially chronic relapsing uveitis, and systemic vasculitis involving arteries and veins of all sizes.

Identifier: DOID:13241
Synonyms: Adamantiades-Behcet disease; Adamantiades-Behcet Diseases; BD; Behcet's Syndrome; Behcet disease; Behcet Syndrome
Parent terms: is a autoimmune disease of cardiovascular system; is a anterior uveitis; is a mouth disease; is a primary immunodeficiency disease; is a vasculitis; is a Hereditary Autoinflammatory Diseases; is a vascular skin disease
Evidence codes: ISO sequence orthology

Genes annotated directly (75):
- Abcb1a (ATP binding cassette subfamily B member 1A): ISO PMID:22705826
- Ace (angiotensin I converting enzyme): susceptibility, ISO PMID:15961928
- Adipoq (adiponectin, C1Q and collagen domain containing): ISO PMID:21044750
- Ahr (aryl hydrocarbon receptor): ISO from CTD PMID:25045206
- Apoa1 (apolipoprotein A1): ISO from CTD PMID:12074830
- Apob (apolipoprotein B): ISO from CTD PMID:12074830
- Cat (catalase): ISO from CTD PMID:12074830; ISO PMID:17206395
- Ccl2 (C-C motif chemokine ligand 2): ISO PMID:12712358 | susceptibility, ISO PMID:19782713
- Ccr1 (C-C motif chemokine receptor 1): ISO from CTD PMID:23291587
- Ccr5 (C-C motif chemokine receptor 5): ISO PMID:15501397; ISO PMID:17067435
- Cd40lg (CD40 ligand): ISO PMID:22116092
- Cdk6 (cyclin-dependent kinase 6): ISO from ClinVar
- Cfb (complement factor B): ISO PMID:6900632
- Clec2m (C-type lectin domain family 2, member M): ISO from CTD PMID:23291587
- Cpb2 (carboxypeptidase B2): ISO PMID:15668188
- Crp (C-reactive protein): ISO PMID:12180795
- Ctla4 (cytotoxic T-lymphocyte-associated protein 4): ISO PMID:19563524
- Cyp1a1 (cytochrome P450, family 1, subfamily a, polypeptide 1): ISO PMID:15088300
- Dhcr7 (7-dehydrocholesterol reductase): ISO PMID:24184224
- Edn1 (endothelin 1): ISO PMID:9132327
- Erap1 (endoplasmic reticulum aminopeptidase 1): ISO from CTD PMID:23291587
- Fas (Fas cell surface death receptor): severity, ISO PMID:9836498
- Fcgr3a (Fc gamma receptor 3A): susceptibility, ISO PMID:19026120
- Fut2 (fucosyltransferase 2): susceptibility, ISO PMID:28166214
- Hmox1 (heme oxygenase 1): ISO PMID:18234118
- Icam1 (intercellular adhesion molecule 1): ISO PMID:11409120; ISO from CTD PMID:12074830 | susceptibility, ISO PMID:12808331
- Ifng (interferon gamma): ISO PMID:21334264; ISO PMID:2154346
- Ikbkg (inhibitor of nuclear factor kappa B kinase regulatory subunit gamma): ISO PMID:20412081
- Il10 (interleukin 10): ISO from CTD PMID:20622878; ISO PMID:29719061 | disease progression, ISO PMID:15980236 | onset, ISO PMID:26654556 | susceptibility, ISO PMID:29294320 | treatment, ISO PMID:21506890
- Il17a (interleukin 17A): ISO PMID:21455110
- Il18 (interleukin 18): ISO PMID:14727452 | susceptibility, ISO PMID:15234532; ISO PMID:17055358
- Il18r1 (interleukin 18 receptor 1): ISO from ClinVar PMID:25741868
- Il1b (interleukin 1 beta): ISO PMID:14600787
- Il1rn (interleukin 1 receptor antagonist): ISO PMID:14600787
- Il2 (interleukin 2): ISO PMID:21640045
- Il21r (interleukin 21 receptor): ISO PMID:21724243
- Il23r (interleukin 23 receptor): susceptibility, ISO PMID:20375120; ISO PMID:22483685
- Il4 (interleukin 4): ISO PMID:21640045
- Il6 (interleukin 6): ISO PMID:8164212
- Irf8 (interferon regulatory factor 8): ISO PMID:28592884; ISO PMID:28881647 | susceptibility, ISO PMID:26794091
- Itga2 (integrin subunit alpha 2): susceptibility, ISO PMID:12412731
- Itgal (integrin subunit alpha L): ISO from CTD PMID:8712863
- Itgam (integrin subunit alpha M): ISO PMID:21719422
- Itgb2 (integrin subunit beta 2): ISO from CTD PMID:8712863
- Mbl2 (mannose binding lectin 2): severity, ISO PMID:15693089 | susceptibility, ISO PMID:15730518
- Mefv (MEFV innate immunity regulator, pyrin): ISO from ClinVar PMID:28492532
- Mir155 (microRNA 155): ISO PMID:27156371; ISO PMID:30366049
- Mmp2 (matrix metallopeptidase 2): ISO PMID:17949555
- Mmp9 (matrix metallopeptidase 9): ISO PMID:17949555; ISO PMID:22116092
- Nat2 (N-acetyltransferase 2): susceptibility, ISO PMID:15663505
- Nod2 (nucleotide-binding oligomerization domain containing 2): ISO from ClinVar PMID:14597055 | susceptibility, ISO PMID:19748964
- Nos3 (nitric oxide synthase 3): susceptibility, ISO PMID:11908569; ISO PMID:15705632
- Pon1 (paraoxonase 1): ISO PMID:15377545
- Proz (protein Z, vitamin K-dependent plasma glycoprotein): ISO PMID:14507116
- Pstpip1 (proline-serine-threonine phosphatase-interacting protein 1): ISO from ClinVar PMID:25741868
- Ptpn22 (protein tyrosine phosphatase, non-receptor type 22): ISO PMID:17660222
- RT1-Bb (RT1 class II, locus Bb): susceptibility, ISO PMID:23396137
- RT1-CE13 (RT1 class I, locus CE13): ISO PMID:16101830 | disease progression, ISO PMID:12622781
- RT1-Db1 (RT1 class II, locus Db1): susceptibility, ISO PMID:1358857
- RT1-M5 (RT1 class Ib, locus M5): ISO PMID:11426025
- Serpine1 (serpin family E member 1): ISO from CTD PMID:12074830; ISO PMID:18341631
- Slc11a1 (solute carrier family 11 member 1): ISO PMID:18998137
- Sod1 (superoxide dismutase 1): ISO PMID:12458889
- Stat3 (signal transducer and activator of transcription 3): ISO PMID:22205606
- Stat4 (signal transducer and activator of transcription 4): ISO PMID:20438790; ISO PMID:23001997; ISO from CTD PMID:23291587
- Tgfb1 (transforming growth factor, beta 1): ISO PMID:21640045
- Tlr2 (toll-like receptor 2): ISO PMID:18336589; ISO PMID:23908180 | susceptibility, ISO PMID:24255044
- Tlr3 (toll-like receptor 3): ISO PMID:23908180
- Tlr4 (toll-like receptor 4): ISO PMID:18234118; ISO PMID:18336589 | susceptibility, ISO PMID:18408113
- Tnf (tumor necrosis factor): ISO PMID:12632436; ISO PMID:14600787; ISO PMID:20601837; 1 more
- Tnfrsf1a (TNF receptor superfamily member 1A): ISO PMID:14600787; ISO from ClinVar PMID:25741868
- Vdr (vitamin D receptor): ISO PMID:21820934
- Vegfa (vascular endothelial growth factor A): ISO PMID:15257411
- Vim (vimentin): ISO PMID:3780056
- Vwf (von Willebrand factor): ISO PMID:15849757

Shown not to apply (16):
- Vdr : no association, ISO PMID:21820934
- Tnf : no association, ISO PMID:12770792; ISO PMID:15875188
- RT1-DMb (RT1 class II, locus DMb): no association, ISO PMID:10375868
- Tlr2 : no association, ISO PMID:19796535
- F5 (coagulation factor V): no association, ISO PMID:15077257
- RT1-DMa (RT1 class II, locus DMa): no association, ISO PMID:10375868
- Stat3 : no association, ISO PMID:23127549
- Ccr5 : no association, ISO PMID:15009175
- Nos3 : no association, ISO PMID:16463158; ISO PMID:21957880
- RT1-CE13 : no association, ISO PMID:11426025
- Ace : no association, ISO PMID:15045629
- Icam1 : no association, ISO PMID:10792421
- Nod2 : no association, ISO PMID:15515785
- Il18 : no association, ISO PMID:16273766; ISO PMID:21532063
- Ptpn22 : no association, ISO PMID:22396730
- Tlr4 : no association, ISO PMID:19796535
